Jensen TISSUES
Organism: Homo sapiens
Source: Enrichr
Each entry lists genes or proteins expressed in a tissue or cell type.

## Aortic_smooth_muscle
Genes: TJP2, VCAN, KCNMA1, AEBP1, AGER, CTNNBL1

## Blood_vessel
Genes: HSDL2, CRYGS, SUMO2, MTTP, TMEM126B, SPHAR, ERGIC2

## Bone_marrow_stromal_cell
Genes: KIF18A, IL15RA, HMGN5, CAMK2N1, CHD9, TXNRD1, ADSS1, CST9

## Colonic_epithelium
Genes: NFIB, TRAPPC11, TPM2, MAP3K10, MAP3K9, CDC40, CLDN2, NOX1

## Cornea
Genes: KCNE1, LUM, ANGPTL7, COL12A1, KRT12, FGFR2

## Corneal_epithelium
Genes: CTSV, UPK1B, CLCA2, DAPL1, MGARP

## Coronary_artery_endothelial_cell
Genes: RPL5, EIF3M, RANBP1, ZNF419, HHIP, POGLUT2, CDCA8, MED6

## Eosinophil
Genes: PDGFRA, FIP1L1, ALOX15, GAB3, SIGLEC8, PRSS21

## Glial_cell
Genes: MAPKAP1, PRMT1, RIN2, TP53, RIN1

## Granulocyte
Genes: GCH1, PTAFR, FPR2, VSTM1, SLURP1

## Heart_primordium
Genes: ZNF383, ZNF382, ZNF480, HAND2, TRIM45, KLHL31, MED29, ZNF322

## Ileum
Genes: FABP6, SLC10A2, CTSZ, NAALADL1, GUCA2A

## Inner_ear
Genes: TMC2, SLC44A2, CHRNA10, ZNF354A, SKP1

## Iris
Genes: TRIM63, UBL5, TMEM185A, PDGFD, TSC22D3, NPDC1

## Jejunum
Genes: CACNB2, FOLH1, AQP10, MEP1A, TACR2, SLC2A5, POF1B, SLC29A1

## Lung_adenocarcinoma_cell
Genes: EPCAM, CRMP1, XPA, ATAD3A, ATP6V1F

## Medulloblastoma_cell
Genes: SRRM4, BAP1, CIZ1, JKAMP, MACROH2A1, ELAVL2

## Megakaryocyte
Genes: HPGDS, MED15, MATK, MAP3K11, PSEN1, GP6

## Mucoepidermoid_carcinoma_cell
Genes: FGFBP1, FGFBP2, LIMK1, JUP, CDH1, TRPT1, MS4A3, EMC8

## Nasopharyngeal_carcinoma_cell
Genes: ARHGAP44, CHD9, CCDC136, NICN1, MYL12B

## Neuroepithelioma_cell
Genes: PRMT8, IFT88, ELMO2, ZNF512, PRXL2B, CES4A, PUDP

## Oligodendroglioma_cell
Genes: NEU4, PGBD5, TGFBR3L, SAP30L, SEZ6

## Osteoclastoma_cell
Genes: ATP6V1E1, IL36B, CTSK, ITGB3, ACP5, TCIRG1, ATP6V1C1

## Parotid_gland
Genes: SPRR3, BPIFA2, SLPI, HTN1, CST5

## Prostate_adenocarcinoma_cell
Genes: C1orf116, NUBPL, MAP4, ZNF519, KPNA7, UBA3, RPL28, ARL5B

## Pulmonary_artery
Genes: ENSA, KCNMA1, TSC22D3, NOX4, TCEANC, ANP32E, SMAD7

## Renal_cortex
Genes: SLC9A3, ENPEP, SLC22A2, SLC3A1, TRPV4, PAX2

## Reticulocyte
Genes: ADD1, EPB41, EPB42, MPP1, DMTN, ADD2, BLVRB

## Semen
Genes: USPL1, CD84, SPINK2, PRSS8, MSMB

## Seminal_plasma
Genes: PPP6R3, SPOCK1, WFDC2, PAEP, PTGDS

## Seminoma_cell
Genes: RCL1, BLTP1, GIN1, SLC30A6, ETV1, ZNF28

## Submandibular_gland
Genes: CST4, BPIFB1, SPRR3, SMR3B, RPL22, LPO, ST3GAL1

## Testicular_cell_line
Genes: DCAF17, FBH1, RIF1, VMA21, IKZF5, RFFL

## Thymocyte
Genes: EXOSC10, TNFSF11, CD99L2, GRB2, TCF4, TRIM21, TRAIP

## Umbilical_cord
Genes: CEBPA, COL15A1, CA5A, ZDBF2, MPP1, PTPN11, CC2D1B, TLE5

## Urinary_bladder_cancer_cell
Genes: TGFB1, CD40, CAPNS2, UPK2, DEPDC1, IGFBP7, DSC3

## Vascular_endothelial_cell
Genes: EMCN, IFITM3, CD109, CDC5L, JAM2, OTOGL

## 10T1/2_cell
Genes: EIF4E1B, WDR1, MED4, HRAS, ECT2

## 13c4
Genes: ACAD8, FBF1, ETFDH, ZNF347, STX1B

## 22Rv-1_cell
Genes: AR, GAS5, HSA-MIR-373-3P, GABRE, HSA-MIR-193B-3P

